atrioventricular canal development
Bos taurus, Gene Ontology annotations

The progression of the atrioventricular canal over time, from its formation to the mature structure. The atrioventricular canal is the part of the heart connecting the atrium to the cardiac ventricle.

Identifier: GO:0036302
Parent terms: is a animal gross anatomical part developmental process; part of heart development
Child terms with annotated genes: atrioventricular canal morphogenesis (2)
Aspect: biological process
Evidence codes: IEA electronic annotation; ISS sequence or structural similarity

Genes annotated directly (4):
- GATA4 (GATA binding protein 4): involved in, IEA
- HAS2 (hyaluronan synthase 2): involved in, ISS
- TBX2 (T-box transcription factor 2): involved in, IEA
- TBX20 (T-box transcription factor 20): involved in, IEA

Further genes annotated to more specific terms (1):
- ENG (endoglin)
